# Glomerular Visceral Epithelial cell - Kidney

Organism: Homo sapiens
Source: Enrichr library HuBMAP ASCTplusB augmented 2022
Set type: marker genes of a cell type
Resource: https://hubmapconsortium.github.io/ccf-asct-reporter/

Genes (101):
TMEM174, FGF1, TNNT2, DDC, PKIG, UGT3A1, DLG2, FTCD, FRMD1, TPPP3, BHMT, SLC22A8, C1QTNF7, AXDND1, TMEM72, MRGPRF, NRIP2, PAH, CA10, EMCN, FRY, SULF1, DPEP1, KANK1, CUBN,
AGXT2, PRLR, TMEM52B, SLC6A19, ITIH5, SLC13A2, DPYS, CLRN3, TMEM82, PLPPR1, TMEM26, ARHGEF3, A1CF, CHI3L1, APLNR, PTPRQ, FABP1, PTPRO, SLC5A12, HNF4A, ADGRF5, TNNI1, CDH9, ACOX2, PRODH2,
NHERF4, FMO1, HTRA1, TRPM3, HAO2, NPHS1, XPNPEP2, ST3GAL6, TPPP2, SLC12A1, C7, PLA2G12B, TGFBR3, SOST, TACR3, CLIC5, SLC13A1, SLC39A5, PKLR, CLEC18C, TCF21, PLPP1, WSCD2, NPHS2, CLEC18A,
PLPP3, PODXL, CLEC18B, C3orf85, VIL1, ANO3, SCN7A, CRB2, SLC51B, PLA2R1, PEBP4, SLC22A6, GIPC2, GPD1, SLC6A13, FZD4, CAMK2A, NOX4, REN, TMEM150C, ARMH4, SMIM24, AIF1, RALYL, PALS1,
SLC34A1
